Organism: Mus musculus
Source: Alliance of Genome Resources disease annotations
Evidence codes: IEA electronic annotation

Associated genes (1):
- Pigb (phosphatidylinositol glycan anchor biosynthesis, class B): implicated via orthology, IEA based on PIGB (Hsa)

Disease: developmental and epileptic encephalopathy 80
A developmental and epileptic encephalopathy characterized by onset in the first year of life of refractory seizures, severe global developmental delay, and defective synthesis of glycosylphosphatidylinositol that has material basis in homozygous or compound heterozygous mutation in the PIGB gene on chromosome 15q21.3.
Identifier: DOID:0112216
Synonyms: DEE80; early infantile epileptic encephalopathy 80; EIEE80; glycophosphatidylinositol biosynthesis defect 20; glycosylphosphatidylinositol biosynthesis defect 20; GPIBD20
Parent terms: is a early infantile epileptic encephalopathy; is a autosomal recessive disease; is a developmental and epileptic encephalopathy; is a Glycosylphosphatidylinositol Deficiency
